Organism: Saccharomyces cerevisiae
Source: YeastEnrichr library GO Biological Process 2018
Set type: genes annotated to a Gene Ontology biological process

Genes (10):
NAT5, ARD1, MAK3, MAK31, NAT4, HPA2, MAK10, NAT1, HPA3, ESA1

Gene set: protein acetylation (GO:0006473)
